Organism: Mus musculus
Source: Enrichr library Allen Brain Atlas
Set type: genes expressed above or below the brain average in a brain structure
Resource: http://www.brain-map.org/

Up-regulated or higher (301):
Ghsr, Asb2, Lsp1, Slc6a16, Art5, Fads1, Znrf4, ZNF773, Saxo1, Hmx1, Ebf1, Sh2d4a, Cimip2b, Tk2, Wif1, Mafk, Il12rb1, Cr1l, Hmgb4, Tm2d1, Taf5, Gjb3, Sat2, Pgpep1l, Aif1,
Bcan, Cul4b, Pde3b, Acbd3, Tyw3, Hoxa2, Zbtb7c, Mfap5, Phgdh, Samhd1, Mylk, Plac8, Hyls1, Pikfyve, Stk36, Scgn, Ghr, Tmem192, Nfatc2ip, Ly6g6c, Tmprss4, Galnt12, Gabrr2, Igfbp3, Plekhn1,
P2rx2, A4galt, Tmc7, Nmral1, Adam32, Mad1l1, Adra2b, Myo7a, Nus1, Apc2, Gpr22, Cep170, Prpf3, Ttc34, Or10c1, Pex11b, Tmem190, Il15ra, Adora3, Rgn, Nmu, Ehd4, Kdm5d, Tlr5, Cln8,
Slc13a2, Zfp786, Hoxc4, Zfp503, Rem1, Ptch1, Srprb, Lig1, Tshb, Zfp341, Kirrel2, Haus6, Mvd, Hmga1, Bcar1, Caprin2, Dytn, Tbc1d5, Apoa5, Entpd1, ADSS, Trpv1, Cd80, Prss42, Ctdp1,
Sst, Hk2, Mier3, Vat1, Lrit2, Hoxc5, Phf6, Sncaip, Klhl14, Tie1, Slc39a6, Lrrc10, Cth, Chchd4, Slc34a2, Tcirg1, Npffr2, Ccr2, Rgs10, Ift74, Ing1, Gemin5, Plekhg2, Fktn, Ccdc154,
Mgam, Jag2, Dsc2, Parn, Klf1, Ghrh, Psen1, Tmem225, Ca5a, C16ORF58, Xrn1, Col8a1, Kcna5, Hoxb2, Mrps6, C16ORF62, Lrch2, C1galt1c1, Prps1l1, Mospd3, Hoxc6, Fech, Olr1, C1ORF146, Celsr1,
Ubqln2, Fyttd1, Gdpd3, Zfhx4, Tnfsf14, Mis18bp1, Lrrc34, Hoxa5, F11, Gprin2, Ints11, Olig3, Kcna7, Sigirr, Tsc1, Atp1b4, Cdkn2a, C6ORF118, Slc23a3, Il21, Foxo4, Glipr2, Pax4, St8sia4, Helt,
Wfikkn1, ZNF251, Msgn1, Hoxb5, Ryr3, Ubxn7, Lhfpl2, Ubfd1, Mavs, Slc39a11, Ankrd61, Rhbdf1, Nsdhl, C12ORF29, Phkg1, Lhfpl3, Psmf1, Axin1, Nek11, Crispld2, Tyms, Xpnpep2, Wnt16, Map4k5, Ywhaz,
Adam7, G6pdx, Clec1a, Tmem43, C2cd4a, Crls1, Spint4, Commd8, Rasgrp3, Osbpl1a, Elf4, C1ORF86, Etv3, Abca9, Eif3f, Abcc9, Hjurp, Ccdc82, Tcfl5, Fastkd2, Tas2r146-ps1, Itpr2, Slc6a13, Mpp1, Wdr70,
Cngb3, Ggn, Aldh1a2, Bpifa3, Haus1, Pkd2l2, Dynlt2b, Tas2r138, Ahsg, C1ORF52, Npff, Pcsk4, Gfus, Plk3, Stk17b, Chrna1, Cst7, Pkd1l2, Zfp846, Zfx, C3ORF33, Hif1a, Mybpc3, Ankrd60, Lmx1a,
Gpbp1l1, Leprot, Tagln2, Cpt1a, Vrtn, Lhx1, Lrrc19, Ccl17, Dao, Tbx6, Chm, C12ORF56, Mecp2, Klkb1, Taar9, Bivm, Nynrin, Chrnb1, Tubb1, Gpx5, Angptl6, Bhmt2, Stil, Mfsd2b, Kat5,
Hectd3, Fuz, Agr2, Xpo5, Txn1, Phox2a, Xiap, F11r, KIAA0391, Lrriq4, Ccl11, Klhl25, Loxl2, H3c8, A2m, Myot, Slc18a3, Prg3, Pax7, Rnf168, Plin2, Zic3, Ndrg2, Tmco5a, Atg14,
Nrl

Down-regulated or lower (300):
Rnf2, Scly, Ifit1bl2, Ovch2, Med27, Pou1f1, Pank3, Slc15a2, Smc5, Sdhaf4, Npepps, Med6, Mical2, Ect2, Bcl2l14, Bbs4, Emp3, ZNF644, Mpo, Isca1, C14ORF39, Rpap2, Plpp5, Fahd1, Psmb8,
Rabl2, Gtf3a, Rgmb, Acp2, Nono, Mdfi, C1ORF54, Abhd16a, Mmadhc, Rsu1, Tars1, Rps15, Zswim1, Capg, Nup88, Zscan20, Pdzd4, Pik3r6, C16ORF70, Yipf5, Nek2, Ca4, Glb1l2, Upp2, Airim,
Dhrs11, Svbp, Nipal2, Trappc9, Edaradd, Eef1g, Cbx2, Kti12, Tlcd4, Pah, Grik4, Fbxo30, Tmem168, Cd86, Nudc, Mgst1, Atad1, Stat6, Hgfac, Reep3, Mettl8, Accs, Il1r2, Dnajb11, Snx11,
Zfp422, Snrnp70, Hbs1l, Fermt1, Fkbp3, Pex3, Dtx2, Igf2bp1, Cog2, Spp2, Chac2, Sirt3, SERPINA1, Fam20b, Arsk, Cdc42ep1, Tex13a, Rnasek, Dcaf12, Hyal1, Comt, Fbp2, Commd3, Pkm, Lect2,
Pecr, Pum1, Nlrx1, Tmbim6, Tcea1, Bhlha15, Nle1, Bnip2, Vma22, Sav1, Zmynd11, Gnl3, Appbp2, Deaf1, Rfc4, Rtp4, Vti1b, Mageh1, Kmt5b, Prr12, Fkbp1a, Dync1li1, Nxt1, Cdca7, Armc7,
Sh3bp2, Mpg, Mrpl36, Anxa13, Nsun4, Kmt5c, Pank1, Cort, Poglut2, Catsperg2, Gamt, Mprip, Mtif2, Xrcc2, Blk, Cnot10, Med29, Coro1a, Il4, Farp2, Spats2, Rab17, Lox, Kansl1, Katnal1,
Nck2, Efcab5, Tmprss11e, Fmo2, Padi6, Amacr, Tbc1d13, Hsd3b2, Tapbpl, Ahsa1, C2ORF72, Dhx30, Gnmt, Pigyl, Nans, Pla2g1b, C17ORF58, Plec, Pdc, Rps21, Lrrc40, Vps37c, Rcc1, Tmcc3, SERPINB4,
Tspan10, Prkrip1, Nrap, Alkbh7, Ube2h, Mtmr10, Pa2g4, Fam180a, Klf15, Cd5, Brox, Gbp7, Meltf, CYP3A5, Sult1c2, Cyp1a2, Rfwd3, Carm1, Jam2, Ndufb11, Kras, Dpagt1, Stk16, Sell, Mrpl30,
Trp53rkb, Srpx2, Yipf4, Copb1, Agxt, C19ORF70, C10ORF32, Eif3b, Uhrf1, C12ORF10, Pafah1b2, Mis12, Il23a, Phf23, Washc3, Zfp410, Gal3st1, Rnf180, Grhl1, Mrps16, Mcoln2, Spred1, Tagap, Sdhc, Rfesd,
Xpo1, Alas1, Ccdc77, Tdrd3, Flcn, Gast, Fam110a, C11ORF24, Tspyl1, Galt, Mau2, Ccdc7a, Rab27a, Zcchc9, Emcn, Epm2aip1, Itgae, Zfpl1, Prpf19, Zfyve28, Aldh3a2, Klhdc4, Hacl2, Tm9sf1, Ltv1,
Sgce, Alg3, Exosc7, Fanci, Mepce, Sh3yl1, Mmp12, Tgm4, Hook2, Hsd17b4, FAHD2B, Trafd1, Cplx4, Kcnk10, Derl1, Riok2, Ccnl2, Cenpm, Ssr3, Dctn5, Or1b1, Proc, Fbxo45, Zfand6, Cnot6l,
KIAA0020, Rab24, Apip, Aup1, Lmbr1, Sqor, Rexo2, Taf6l, Cox7a2, C17ORF85, Nudt1, Cog8, Cdc42ep2, Ccnb1, Wdr5, Sntg2, Serpinc1, Upb1, Pnoc, Miox, Ambn, Use1, Tubg2, Lman1, Enox1

Gene list: r9 part of external cuneate nucleus
